Phenotype: abnormal strial marginal cell morphology
Species: Mus musculus
Database: Mouse Genome Informatics, Mammalian Phenotype annotations of single-gene genotypes
Description: any structural anomaly in the polarized columnar cells of epithelial origin which cover the lateral surface of the cochlear duct, secrete potassium ions and form a continuous sheet in contact with the endolymph; marginal cells form extensive interdigitations with the basal and intermediate cells in the normal adult stria
Identifier: MP:0004366
Parent terms: is a abnormal stria vascularis morphology
Child terms with annotated genes: absent strial marginal cells (2)

Genes whose perturbation gives this phenotype (8):
- Col4a3 (collagen, type IV, alpha 3): Col4a3<tm1Dec>/Col4a3<tm1Dec> PMID:9682811
- Kit (Kit proto-oncogene receptor tyrosine kinase): Kit<W-v>/Kit<W-v> PMID:1490901
- Lrp2 (low density lipoprotein receptor-related protein 2): Lrp2<tm1Her>/Lrp2<tm1Her> PMID:17846082
- S1pr2 (sphingosine-1-phosphate receptor 2): S1pr2<tm1Rlp>/S1pr2<tm1Rlp> PMID:17284444; S1pr2<stdf>/S1pr2<stdf> PMID:27383011
- Scarb2 (scavenger receptor class B, member 2): Scarb2<tm1Psa>/Scarb2<tm1Psa> PMID:12620969
- Slc12a2 (solute carrier family 12, member 2): Slc12a2<tm1Ges>/Slc12a2<tm1Ges> PMID:10480906; Slc12a2<tm2Bhk>/Slc12a2<tm2Bhk> PMID:11377879
- Slc26a4 (solute carrier family 26, member 4): Slc26a4<tm1Egr>/Slc26a4<tm1Egr> PMID:14690057; Slc26a4<tm1.1Dontu>/Slc26a4<tm1.1Dontu> PMID:21811566
- Tbx1 (T-box 1): Tbx1<nmf219>/Tbx1<nmf219> PMID:31550482

Further genes annotated to more specific terms (1):
- Ndp (Norrie disease (pseudoglioma) (human))
